# AP006216.11

Organism: Homo sapiens
Source: miEAA, NPInter mature

microRNAs (13):
hsa-miR-758-3p, hsa-miR-3689b-3p, hsa-miR-151b, hsa-miR-6722-3p, hsa-miR-30b-3p, hsa-miR-1285-5p, hsa-miR-151a-3p, hsa-miR-6511a-3p, hsa-miR-760, hsa-miR-3929, hsa-miR-3689c, hsa-miR-3613-3p, hsa-miR-3194-3p
